# BAZ1B (bromodomain adjacent to zinc finger domain 1B)

Organism: Homo sapiens
Source: KEA3, PhosphoSitePlus 2021 library
Content: substrates from PhosphoSitePlus

Substrates (1):
- H2AX (H2A.X variant histone)
